Gene list: CD44-AS1
Species: Homo sapiens
Database: Enrichr library lncHUB lncRNA Co-Expression
Set type: genes whose expression correlates most with the named gene across public RNA-seq samples
Resource: https://amp.pharm.mssm.edu/lnchub/

Genes (100):
ABCB5, ABL2, ACCSL, ALX1, ANXA5, AP5B1, ARSI, ASB11, BICD2, C10orf90, CA14, CABLES1, CAPN3, CCDC140, CD44, CDK2, CDYL, CEP295NL, CLCN7, DUSP7, EXTL1, FAM53B, GANC, GAPDHS, GPR143,
GPR153, GTF2H1, HARBI1, HPS5, IFI16, IGSF3, IL12RB2, IRF4, KCNAB2, KIAA0930, KIF13A, KLHL21, KRT6A, LHFPL2, LMNA, LRRN4CL, LZTS1, MAPKBP1, MCC, MFSD12, MICALL1, MITF, MLANA, MMP17, MREG,
MSANTD3, MTHFD1L, MYO10, MYO5A, NSG1, OCA2, P2RX7, PANX1, PAX3, PIR, PLEKHM2, PLXNA1, PLXNC1, PMEL, POLR3G, PPT2, PYGL, R3HCC1L, RAB38, RAP2B, RGS20, RPS6KA4, RTTN, SDCBP, SGCD,
SLC24A5, SLC3A2, SLC6A15, SLC6A17, SLC7A5, SLC7A8, SNAI2, SNX8, SOX10, ST3GAL4, ST6GALNAC2, STAM, STK10, TBC1D16, TEKTIP1, TFAP2A, TGFBRAP1, TMEM117, TRAF6, TSPAN10, TYR, WDFY1, WDR81, ZNF106, ZNF749
